Organism: Homo sapiens
Source: ChEA3 tissue library, hematopoietic
Content: genes co-expressed with the factor in samples of this tissue

Co-expressed genes (300):
SCRIB DCAF15 PRRC2A ZNF598 BAG6 NELFB SCAF1 ANAPC2 TRAF7 PPP6R1 SDF4 MAZ SF3A2 U2AF2 ACTN4 MAF1 KHSRP TELO2 RBM42 ATXN2L PKN1 ERF HNRNPL ESRRA RALY
PRR12 CLPTM1 ARHGDIA KLF16 SLC52A2 INPPL1 ZNF768 DNM2 MTA1 HNRNPUL1 NDOR1 PTBP1 FBXL19 REXO1 NEURL4 GSK3A GNB2 MGAT4B NACC1 PIEZO1 TSC22D4 KIFC2 RAVER1 SENP3 AKT1
ZNF865 FURIN UBALD1 RPS2 TMEM259 SCYL1 PBX2 CNOT3 CLCN7 CIC DAZAP1 ZNF777 CPSF1 UBE2M CCDC106 PPP1R9B PSMD3 GRINA PPAN-P2RY11 EEF2 DVL1 ABHD17A SREBF1 EIF4H PNPLA2
ARHGEF2 BOP1 CSNK1G2 ABHD16B CAPN15 DPP7 RAB35 DGKZ CENPB PFKL ATAD3A HDAC10 HDGF LRFN4 PLEKHM2 KDM5C CLASRP UBE2S INTS1 TMEM102 APH1A IMPDH1 GANAB TRIM28 FBXW5
RAB5C CYC1 RP11-958N24.1 CALM3 EIF4G1 ATXN7L3 CARM1 GJD3 GRK2 PPP1R12C UPF1 SART1 SSBP4 ELK1 WDTC1 HNRNPUL2-BSCL2 SBNO2 USF2 ZC3H3 ZDHHC8 USP19 PNPLA6 PARP10 RP11-1212A22.1 RP11-343C2.11
STRN4 INO80E PGAP6 RECQL4 LMF2 ZNF628 ATP13A1 FLNA AC005943.2 ZBTB12 SNAPC2 CCAR2 PCNX3 ZNF787 DGCR2 NCOR2 TGFB1 FZR1 DOT1L NSMF SLC4A2 FBRS VARS1 NRROS PHRF1
CHERP DDX54 CSK SH3BP5L PKD1P1 ARFGAP1 ARHGEF1 NUCB1 ACADVL EMD CEP131 CLUH ZNF316 NOP53 GRK6 YKT6 TBC1D9B MTA2 RHOT2 UNC13D KLHL17 NFKBIL1 NAPRT EIF5A MARK2
CAPN1 AJM1 PCSK4 KCNAB2 BTBD2 P4HB PCBP1 LAMP1 CORO1B FKBP8 HIRA TLE5 SNRNP70 RAB40C DNAJC5 AP3D1 AP2A1 PCYT2 PRPF19 SLC75A1 CHMP4B NUP210 ZNF653 ATN1 GATAD2A
CHPF2 SREBF2 NOP9 DLST ISY1-RAB43 H2AX SBF1 SUN2 SYMPK SLC2A4RG GNB1 PTPN23 RPS2P5 IRAK1 SEC61A1 USP20 UBTF HMGA1 MYH9 MTSS2 SRRM2 ILF3 HMG20B TLN1 TMEM250
OGFR RP11-5A19.5 ZBTB7B ATP6AP1 TRMT2A ARHGAP45 SF3A1 MAN2B1 EHBP1L1 MED16 MAP7D1 OPLAH POLR2A TMUB1 DDX39B CDC37 LMNB2 ZYX CDC34 TMEM129 LSM14B ACAP3 SPI1 SMG5 CTC-281F24.5
YBX1 LENG8 TTLL12 STK11 EIF4A1 CFL1 SH3BP1 TMC6 G6PD RNF166 MID1IP1 SURF4 STAC3 TPRN SKIC2 SLC38A10 AMDHD2 ICAM5 FLII LRCH4 SLC1A5 CPTP SLC39A7 RAC3 RPL28
PFN1 WDR5 ABCD1 TYK2 ACIN1 CICP14 BRD2 SF1 MIB2 USP5 SRRT LONP1 SH3GLB2 OSBPL5 CHTF8 MSN FAAP100 MOGS LEMD2 ZMIZ2 LYL1 NCLN PPDPF ISOC2 CDKN2C

Transcription factor: HSF1 (heat shock transcription factor 1)
